distal medullary amacrine neuron Dm3
Drosophila melanogaster, Alliance of Genome Resources curated wild-type expression

Distal medullary wide-field amacrine neuron whose cell body is located in the cell body rind of the medulla. It projects asymmetrically along layers M2 and M3A forming mixed morphology arborizations (Morante and Desplan, 2008; Fischbach and Dittrich, 1989). The arborization is proximal to that of Dm15 in M2 and distal to Dm4, Dm12 and Dm20 in M3B. Its arbor has a distinct narrow and elongated shape, covering one column wide and 10 columns long. The arbors overlap significantly between cells, aligning with rows of medulla columns, and extending in one of two orthogonal orientations. It is a glutamatergic neuron (Raghu and Borst, 2011). There are two subtypes with different dendrite orientation, synaptic partners and gene expression (Ozel et al., 2021).

Identifier: FBbt:00003770
Synonyms: Dm3; Dm3 line amacrine cell; Dm3 line amacrine neuron
Parent terms: is a distal medullary amacrine neuron; is a Notch OFF hemilineage secondary neuron; is a adult glutamatergic neuron

Genes expressed here (2):
- ap (apterous): (adult stage, in situ reporter) PMID:18403201
- VGlut (Vesicular glutamate transporter): (adult stage, in situ reporter) PMID:21573163
